# appendicitis

Organism: Xenopus tropicalis
Source: Alliance of Genome Resources disease annotations
Evidence codes: IEA electronic annotation

An appendix disease that involves inflammation and infection of the appendix caused by the blockage of the lumen with a small, hard piece of stool, a foreign body or worms. Mucus backs up in the appendiceal lumen, causing bacteria that live inside the appendix to multiply. The infection has symptom pain, in the upper abdomen initially and later in the lower abdomen, has symptom nausea, has symptom vomiting and has symptom fever.

Associated genes (1):
- f2 (coagulation factor II, thrombin): implicated via orthology, IEA based on F2 (Hsa)

Identifier: DOID:8337
Synonyms: acute appendicitis; acute appendicitis with generalized peritonitis; acute appendicitis with peritoneal abscess; Perforated Appendicitis; ruptured appendicitis
Parent terms: is a gastroenteritis; is a appendix disease; is a Intraabdominal Infections
